Organism: Homo sapiens
Source: Harmonizome dataset CTD Gene-Chemical Interactions
Set type: chemical
Association: gene-chemical associations by manual literature curation
Measurement: association by literature curation

Genes (50):
- AGT (angiotensinogen)
- BAX (BCL2 associated X, apoptosis regulator)
- BRAF (B-Raf proto-oncogene, serine/threonine kinase)
- CASP3 (caspase 3)
- CASP6 (caspase 6)
- CASP9 (caspase 9)
- CCL5 (C-C motif chemokine ligand 5)
- CHRM1 (cholinergic receptor muscarinic 1)
- CHRM2 (cholinergic receptor muscarinic 2)
- CHRM3 (cholinergic receptor muscarinic 3)
- CXCL1 (C-X-C motif chemokine ligand 1)
- CYP1A1 (cytochrome P450 family 1 subfamily A member 1)
- CYP2E1 (cytochrome P450 family 2 subfamily E member 1)
- CYP3A4 (cytochrome P450 family 3 subfamily A member 4)
- ECHS1 (enoyl-CoA hydratase, short chain 1)
- ENO2 (enolase 2)
- FOS (Fos proto-oncogene, AP-1 transcription factor subunit)
- GABRA5 (gamma-aminobutyric acid type A receptor subunit alpha5)
- GAD1 (glutamate decarboxylase 1)
- GLUL (glutamate-ammonia ligase)
- GRIN1 (glutamate ionotropic receptor NMDA type subunit 1)
- GRIN2A (glutamate ionotropic receptor NMDA type subunit 2A)
- GRIN2B (glutamate ionotropic receptor NMDA type subunit 2B)
- GSK3B (glycogen synthase kinase 3 beta)
- HNRNPA2B1 (heterogeneous nuclear ribonucleoprotein A2/B1)
- HRAS (HRas proto-oncogene, GTPase)
- ICAM1 (intercellular adhesion molecule 1)
- IL1B (interleukin 1 beta)
- IL6 (interleukin 6)
- INA (internexin neuronal intermediate filament protein alpha)
- LBP (lipopolysaccharide binding protein)
- LDHB (lactate dehydrogenase B)
- MAP2K1 (mitogen-activated protein kinase kinase 1)
- MAP2K2 (mitogen-activated protein kinase kinase 2)
- MAPK1 (mitogen-activated protein kinase 1)
- MAPK3 (mitogen-activated protein kinase 3)
- MAPT (microtubule associated protein tau)
- MKI67 (marker of proliferation Ki-67)
- NDUFS1 (NADH:ubiquinone oxidoreductase core subunit S1)
- NEFL (neurofilament light chain)
- NPY (neuropeptide Y)
- PHB1 (prohibitin 1)
- PVALB (parvalbumin)
- REN (renin)
- SLC6A2 (solute carrier family 6 member 2)
- TAGLN3 (transgelin 3)
- TNF (tumor necrosis factor)
- TP53 (tumor protein p53)
- TUBA1C (tubulin alpha 1c)
- VDAC2 (voltage dependent anion channel 2)

Gene set: Ketamine
A member of the class of cyclohexanones in which one of the hydrogens at position 2 is substituted by a 2-chlorophenyl group, while the other is substituted by a methylamino group. (Chemical Entities of Biological Interest Ontology, CHEBI_6121)
Link: http://ctdbase.org/detail.go?type=chem&acc=D007649
